# fatty acid elongation, polyunsaturated fatty acid (GO:0034626)

Organism: Danio rerio
Source: FishEnrichr library GO Biological Process 2018
Set type: genes annotated to a Gene Ontology biological process

Genes (12):
- elovl1a (ELOVL fatty acid elongase 1a)
- elovl1b (ELOVL fatty acid elongase 1b)
- elovl2 (ELOVL fatty acid elongase 2)
- elovl4a (ELOVL fatty acid elongase 4a)
- elovl4b (ELOVL fatty acid elongase 4b)
- elovl5 (ELOVL fatty acid elongase 5)
- elovl6 (ELOVL fatty acid elongase 6)
- elovl6l (ELOVL family member 6, elongation of long chain fatty acids like)
- elovl7a (ELOVL fatty acid elongase 7a)
- elovl7b (ELOVL fatty acid elongase 7b)
- elovl8a (ELOVL fatty acid elongase 8a)
- elovl8b (ELOVL fatty acid elongase 8b)
